postsynaptic membrane
Canis lupus familiaris, Gene Ontology annotations

A specialized area of membrane facing the presynaptic membrane on the tip of the nerve ending and separated from it by a minute cleft (the synaptic cleft). Neurotransmitters cross the synaptic cleft and transmit the signal to the postsynaptic membrane.

Identifier: GO:0045211
Synonyms: post-synaptic membrane
Parent terms: is a synaptic membrane; part of postsynapse
Child terms with annotated genes: extrinsic component of postsynaptic membrane (7); postsynaptic specialization membrane (97)
Aspect: cellular component
Evidence codes: IBA biological aspect of ancestor; IEA electronic annotation; ISA sequence alignment; ISS sequence or structural similarity

Genes annotated directly (11):
- CSPG5 (chondroitin sulfate proteoglycan 5): is active in, IBA; IEA
- DAG1 (dystroglycan 1): located in, ISS; IEA
- DMD (dystrophin): located in, IEA; ISS
- DRD2 (dopamine receptor D2): is active in, IEA; ISS
- GRIN1 (glutamate ionotropic receptor NMDA type subunit 1): located in, ISS; IEA
- GRIN2B (glutamate ionotropic receptor NMDA type subunit 2B): located in, ISS; IEA
- KCNMA1 (potassium calcium-activated channel subfamily M alpha 1): is active in, IBA | located in, IEA; ISA PMID:8973172
- KCTD21 (potassium channel tetramerization domain containing 21): is active in, IBA
- NSG1 (neuronal vesicle trafficking associated 1): is active in, IBA
- NSG2 (neuronal vesicle trafficking associated 2): is active in, IBA
- TRPV1 (transient receptor potential cation channel subfamily V member 1): is active in, IEA | located in, ISS; IEA

Genes annotated directly: located in, IEA (100):
- GABRA2 (gamma-aminobutyric acid type A receptor subunit alpha2)
- LRFN3 (leucine rich repeat and fibronectin type III domain containing 3)
- MUSK (muscle associated receptor tyrosine kinase)
- GABRE (gamma-aminobutyric acid type A receptor subunit epsilon)
- LOC479600 (beta-catenin-interacting protein 1)
- LRRTM4 (leucine rich repeat transmembrane neuronal 4)
- NECTIN3 (nectin cell adhesion molecule 3)
- SHISA7 (shisa family member 7)
- ACP4 (acid phosphatase 4)
- GABRA4 (gamma-aminobutyric acid type A receptor subunit alpha4)
- ATAD1 (ATPase family AAA domain containing 1)
- GABRQ (gamma-aminobutyric acid type A receptor subunit theta)
- GLRA4 (glycine receptor alpha 4)
- KCNC1 (potassium voltage-gated channel subfamily C member 1)
- CBLN1 (cerebellin 1 precursor)
- KCNC3 (potassium voltage-gated channel subfamily C member 3)
- GRM1 (glutamate metabotropic receptor 1)
- SYNE1 (spectrin repeat containing nuclear envelope protein 1)
- GLRA2 (glycine receptor alpha 2)
- TAMALIN (trafficking regulator and scaffold protein tamalin)
- GRIN2D (glutamate ionotropic receptor NMDA type subunit 2D)
- GRIK1 (glutamate ionotropic receptor kainate type subunit 1)
- GABRG1 (gamma-aminobutyric acid type A receptor subunit gamma1)
- GRIK3 (glutamate ionotropic receptor kainate type subunit 3)
- P2RX1 (purinergic receptor P2X 1)
- GRIN2A (glutamate ionotropic receptor NMDA type subunit 2A)
- CLSTN3 (calsyntenin 3)
- GRID2 (glutamate ionotropic receptor delta type subunit 2)
- DGKB (diacylglycerol kinase beta)
- GRIK2 (glutamate ionotropic receptor kainate type subunit 2)
- HTR3B (5-hydroxytryptamine receptor 3B)
- GRIK5 (glutamate ionotropic receptor kainate type subunit 5)
- CHRM3 (cholinergic receptor muscarinic 3)
- CHRND (cholinergic receptor nicotinic delta subunit)
- TENM2 (teneurin transmembrane protein 2)
- CHRNB1 (cholinergic receptor nicotinic beta 1 subunit)
- CHRNB2 (cholinergic receptor nicotinic beta 2 subunit)
- GABRG2 (gamma-aminobutyric acid type A receptor subunit gamma2)
- UTRN (utrophin)
- LOC488101 (5-hydroxytryptamine receptor 3C-like)
- ANK2 (ankyrin 2)
- LRRTM2 (leucine rich repeat transmembrane neuronal 2)
- ADGRL3 (adhesion G protein-coupled receptor L3)
- SRGAP2 (SLIT-ROBO Rho GTPase activating protein 2)
- SCRIB (scribble planar cell polarity protein)
- LRRTM3 (leucine rich repeat transmembrane neuronal 3)
- GABBR1 (gamma-aminobutyric acid type B receptor subunit 1)
- GLRB (glycine receptor beta)
- GRID2IP (Grid2 interacting protein)
- SYAP1 (synapse associated protein 1)
- CHRM4 (cholinergic receptor muscarinic 4)
- GLRA1 (glycine receptor alpha 1)
- SHISA6 (shisa family member 6)
- CHRNA9 (cholinergic receptor nicotinic alpha 9 subunit)
- KCNC4 (potassium voltage-gated channel subfamily C member 4)
- ITGB3 (integrin subunit beta 3)
- CHRM2 (cholinergic receptor muscarinic 2)
- CHRNA10 (cholinergic receptor nicotinic alpha 10 subunit)
- GRIA3 (glutamate ionotropic receptor AMPA type subunit 3)
- IGSF9B (immunoglobulin superfamily member 9B)
- QTRT1 (queuine tRNA-ribosyltransferase catalytic subunit 1)
- KCND3 (potassium voltage-gated channel subfamily D member 3)
- HTR3E
- FAIM2 (Fas apoptotic inhibitory molecule 2)
- CLSTN2 (calsyntenin 2)
- ANK3 (ankyrin 3)
- PCDH8 (protocadherin 8)
- GABBR2 (gamma-aminobutyric acid type B receptor subunit 2)
- CHRNE (cholinergic receptor nicotinic epsilon subunit)
- GABRA5 (gamma-aminobutyric acid type A receptor subunit alpha5)
- HTR3A (5-hydroxytryptamine receptor 3A)
- ASIC1 (acid sensing ion channel subunit 1)
- CHRNB4 (cholinergic receptor nicotinic beta 4 subunit)
- LRRTM1 (leucine rich repeat transmembrane neuronal 1)
- GABRG3 (gamma-aminobutyric acid type A receptor subunit gamma3)
- CHRM5 (cholinergic receptor muscarinic 5)
- GPHN (gephyrin)
- DNAJA3 (DnaJ heat shock protein family (Hsp40) member A3)
- GABRA6 (gamma-aminobutyric acid type A receptor subunit alpha6)
- CADPS2 (calcium dependent secretion activator 2)
- HTR3C (5-hydroxytryptamine receptor 3C)
- GRIA4 (glutamate ionotropic receptor AMPA type subunit 4)
- GRIA2 (glutamate ionotropic receptor AMPA type subunit 2)
- GLRA3 (glycine receptor alpha 3)
- TRAPPC4 (trafficking protein particle complex subunit 4)
- GRIN2C (glutamate ionotropic receptor NMDA type subunit 2C)
- GABRR2 (gamma-aminobutyric acid type A receptor subunit rho2)
- TMUB1 (transmembrane and ubiquitin like domain containing 1)
- IGSF21 (immunoglobin superfamily member 21)
- DBNL (drebrin like)
- GRIN3B (glutamate ionotropic receptor NMDA type subunit 3B)
- GRIK4 (glutamate ionotropic receptor kainate type subunit 4)
- ERBIN (erbb2 interacting protein)
- LRRC1 (leucine rich repeat containing 1)
- GRIN3A (glutamate ionotropic receptor NMDA type subunit 3A)
- LOC478649 (5-hydroxytryptamine receptor 3C-like)
- GABRA1 (gamma-aminobutyric acid type A receptor subunit alpha1)
- GRIA1 (glutamate ionotropic receptor AMPA type subunit 1)
- CHRNG (cholinergic receptor nicotinic gamma subunit)
- TAX1BP3 (Tax1 binding protein 3)

Genes annotated directly: is active in, IEA (17):
GABRD DRD1 NAPEPLD EPHB2 FLRT3 CLMP SLC6A6 EPHA4 CNTN2 FLRT2 CADM1 CACNA1A GRM2 CTNNB1 ABHD6 ERBB3 HCN1

Genes annotated directly: is active in, IEA | located in, IEA (6):
- CHRM1 (cholinergic receptor muscarinic 1)
- GABRB2 (gamma-aminobutyric acid type A receptor subunit beta2)
- GPR158 (G protein-coupled receptor 158)
- GPR179 (G protein-coupled receptor 179)
- GRID1 (glutamate ionotropic receptor delta type subunit 1)
- RAPSN (receptor associated protein of the synapse)

Genes annotated directly: is active in, IBA | located in, IEA (20):
- A0A8I3NFJ8
- CHRNA1 (cholinergic receptor nicotinic alpha 1 subunit)
- CHRNA2 (cholinergic receptor nicotinic alpha 2 subunit)
- CHRNA3 (cholinergic receptor nicotinic alpha 3 subunit)
- CHRNA4 (cholinergic receptor nicotinic alpha 4 subunit)
- CHRNA5 (cholinergic receptor nicotinic alpha 5 subunit)
- CHRNA6 (cholinergic receptor nicotinic alpha 6 subunit)
- CHRNB3 (cholinergic receptor nicotinic beta 3 subunit)
- GABRB1 (gamma-aminobutyric acid type A receptor subunit beta1)
- KCNB1 (potassium voltage-gated channel subfamily B member 1)
- KCNC2 (potassium voltage-gated channel subfamily C member 2)
- KCND1 (potassium voltage-gated channel subfamily D member 1)
- KCND2 (potassium voltage-gated channel subfamily D member 2)
- KCTD12 (potassium channel tetramerization domain containing 12)
- KCTD16 (potassium channel tetramerization domain containing 16)
- KCTD8 (potassium channel tetramerization domain containing 8)
- LHFPL4 (LHFPL tetraspan subfamily member 4)
- RPH3A (rabphilin 3A)
- SHISA8 (shisa family member 8)
- SHISA9 (shisa family member 9)

Genes annotated directly: is active in, IBA; IEA | located in, IEA (4):
- CHRNA7 (cholinergic receptor nicotinic alpha 7 subunit)
- DAGLA (diacylglycerol lipase alpha)
- NRP2 (neuropilin 2)
- GABRB3 (gamma-aminobutyric acid type A receptor subunit beta3)

Genes annotated directly: colocalizes with, IBA | located in, IEA (4):
LRRC7, SHANK1, SHANK2, SHANK3

Further genes annotated to more specific terms (64):
ABHD17A ABHD17B ABHD17C ADAM22 ADGRB3 ATP2B2 C1QA C1QB C1QC CACNA1C CACNG2 CACNG3 CACNG4 CACNG5 CACNG7 CACNG8 CDH2 CRHR1 CRKL CSMD2 CTNNA2 DCC DLG1 DLG2 DLG3
DLG4 ELFN1 ELFN2 ERBB4 FGF22 GABRA3 GRM5 GSG1L IQSEC2 IQSEC3 LIN7A LIN7B LIN7C LINGO3 LOC483087 LRFN1 LRFN2 LRFN4 LRFN5 LRRC4 LRRC4B LRRC4C NETO1 NETO2 NLGN1
NLGN2 NOTCH1 PLPPR4 PTPRO RGS7BP SEMA4B SEMA4C SLC12A5 SLITRK1 SLITRK3 SORCS2 SORCS3 SYNDIG1 VWC2
